Organism: Homo sapiens
Source: Enrichr library Rare Diseases GeneRIF ARCHS4 Predictions
Set type: genes associated with a disease
Resource: https://www.ncbi.nlm.nih.gov/gene/about-generif

Genes (200):
LAMB2, FN1, MAFK, SDC4, SBNO2, LRP10, ESYT2, CDC42EP1, PARVA, GAA, RCN3, LAMB1, NPLOC4, LMNA, SVEP1, SLC39A7, TRAM1, IL6ST, PDGFRB, KHNYN, CTDSP1, PCNX3, SH3PXD2A, COL6A1, H6PD,
FLII, TGOLN2, NID1, CHPF2, COL6A2, FBRS, LRRC32, TJP2, B4GALT1, ANO6, NUCB1, PXN, ZC3H7B, SZRD1, CERS2, SLC4A2, LAMP1, RAB11FIP5, NAGLU, RRBP1, GANAB, ITGB5, ECE1, MMP2, NCOR2,
CRIM1, ANXA11, ACTN1, MYO1C, FBN1, EIF4G1, TMEM214, PACSIN2, LRP5, NFE2L1, VASN, LAMC1, INPPL1, ACTN4, ZSWIM8, ATP2B4, EFEMP2, GALNT2, ADGRA2, SDF4, P4HB, TIMP2, HDLBP, OSMR, MXRA8,
AKT1S1, DLST, TAOK2, CNOT12, RAB5C, TMEM63B, A4GALT, APH1A, PALM2AKAP2, CDC42BPB, BCL9L, TFE3, TLN1, TNFRSF1A, SEPTIN9, NDST1, ANKRD52, PXDC1, IL13RA1, OGFR, TMEM127, CD81, LATS2, KANK2, LRP1,
CALR, SLC38A10, C1S, SLC12A4, MMP14, MGAT1, FAM120A, TNS3, WDR81, CD248, MRC2, MAP3K6, TRAM2, GAK, HEG1, GNA12, SNX33, DAG1, RAB35, TRIO, CTDSP2, CREB3L2, TBC1D2B, INF2, RRAS,
FOSL2, UBE2Z, SPSB1, IGFBP4, ZDHHC5, ERF, FNDC3B, MOGS, SEC16A, SLC9A1, PLXND1, JCAD, TGFBR2, WDR1, CTSA, EPAS1, PICALM, GNB2, PLOD1, EVC, CLPTM1, GRINA, LIMA1, AKT1, NIBAN2,
MAPKAPK2, MYH9, EHD2, RHBDF1, CRTAP, SHC1, FKBP9, ERGIC1, SURF4, CAPNS1, ABCC1, FLNA, SKI, MVP, ISY1-RAB43, DVL3, MYO9B, DDR2, MYOF, CD151, PPARD, PIEZO1, ABCD1, TPM4, STOM,
SNX9, NOP9, MINK1, TRIP10, BMP1, KDM2A, ABL1, DAB2, SUPT6H, MGAT4B, TMBIM1, SEC61A1, C1R, LTBP2, IGF2R, FURIN, SELENON, ENG, RXRA, PLXNB2, DNM2, UPF1, LASP1, ITPRIPL2, TRIM25

Gene set: Hydatidiform mole
